Compound: NORGESTIMATE
Species: Homo sapiens
Database: DSigDB
Evidence: PubChem bioassay activity

Targets (6):
- AR (androgen receptor): Potency 0.0301 uM; Ratio Potency (uM) 0.0848517 uM; Potency 0.1496 uM; Ratio Potency (uM) 20.1215 uM
- CYP19A1 (cytochrome P450 family 19 subfamily A member 1): Potency 23.7101 uM
- DRD3 (dopamine receptor D3)
- ESR1 (estrogen receptor 1): Potency 0.1059 uM; Ratio Potency (uM) 0.673341 uM; Potency 0.9521 uM
- NR3C1 (nuclear receptor subfamily 3 group C member 1)
- TDP1 (tyrosyl-DNA phosphodiesterase 1): Potency 18.8375 uM
